# receptor clustering (GO:0043113)

Organism: Caenorhabditis elegans
Source: WormEnrichr library GO Biological Process GeneRIF
Set type: genes linked to the term through PubMed papers that mention both

Genes (21):
cul-3, daf-2, madd-4, abi-1, inpp-5K, ced-1, mir-786, egg-2, rpy-1, kel-8, unc-6, daf-16, npr-1, stg-1, ttr-52, egg-1, glr-1, gcy-9, magi-1, unc-40, mig-10
